Organism: Arabidopsis thaliana
Source: Gene Ontology annotations
Aspect: biological process
Evidence codes: IBA biological aspect of ancestor

Genes annotated directly (1):
- EMB2768: involved in, IBA

GO term: mitochondrial tyrosyl-tRNA aminoacylation
The process of coupling tyrosine to tyrosyl-tRNA in a mitochondrion, catalyzed by tyrosyl-tRNA synthetase. In tRNA aminoacylation, the amino acid is first activated by linkage to AMP and then transferred to either the 2'- or the 3'-hydroxyl group of the 3'-adenosine residue of the tRNA.
Identifier: GO:0070184
Parent terms: is a tyrosyl-tRNA aminoacylation; is a tRNA aminoacylation for mitochondrial protein translation
